# GO0048715 negative regulation of oligodendrocyte differentiation

Organism: Rattus norvegicus
Source: miEAA, miRWalk GO mature

microRNAs (1):
- rno-miR-34a-5p
